Organism: Mus musculus
Source: DIANA-TarBase v9 (part 3 of 3)

Targets supported by RNA-Seq, RPF-Seq, continued:
Serpine1, Serpini1, Sf3a3, Sf3b3, Sf3b4, Sf3b5, Sfpq, Sfrp1, Sfxn2, Sfxn5, Sgo1, Sgo2a, Sh2b2, Shank1, Shc4, Shcbp1, Shmt1, Shroom1, Shroom3, Shroom4, Sigirr, Siglec15, Sirt5, Ska2, Ska3,
Skida1, Skint6, Slc10a3, Slc17a7, Slc22a23, Slc25a1, Slc25a10, Slc25a14, Slc25a29, Slc25a36, Slc25a37, Slc25a38, Slc29a2, Slc2a1, Slc2a5, Slc2a6, Slc35e3, Slc35g1, Slc36a2, Slc9a4, Slco2a1, Slfn2, Slfn9, Sltm, Slx4,
Smad3, Smad6, Smad7, Smarcb1, Smarce1, Smc1a, Smco4, Smoc1, Smpd5, Smyd5, Snai1, Snap25, Snapc2, Sncg, Snn, Snrnp40, Snrnp70, Snrpa1, Snrpb, Snrpd1, Snrpd2, Snrpf, Snta1, Snx20, Snx24,
Snx32, Snx7, Socs2, Sod2, Sod3, Sorbs1, Sox13, Spa17, Spag4, Spag5, Sparcl1, Spata1, Spata2l, Spata33, Spats2l, Spc24, Spdl1, Spdya, Spidr, Spin2c, Spin4, Spire2, Spred3, Spry4, Srbd1,
Srd5a2, Srebf2, Srek1, Srp54a, Srpk1, Srrm4, Srrt, Srsf10, Srsf7, Ssb, Ssmem1, Ssrp1, St18, St6gal1, Stard4, Steap1, Steap4, Stil, Sting1, Stk10, Stk38, Stmn1, Stoml1, Stx6, Stxbp4,
Styxl2, Sugct, Sult5a1, Suox, Surf6, Susd1, Suv39h1, Suv39h2, Swsap1, Syde1, Syngr1, Syngr3, Syngr4, Synj2, Synpo2, Syt12, Tada1, Taf1a, Taf1c, Taf3, Taf7l, Taf9, Tagln, Tarbp1, Tardbp,
Tbc1d10c, Tbc1d4, Tbc1d9, Tbce, Tbl3, Tbrg4, Tbxas1, Tcf19, Tctn3, Tdp1, Tdp2, Tdrp, Tedc1, Tedc2, Terf1, Tfam, Tfap4, Tfec, Tfrc, Thada, Thap2, Thbd, Thg1l, Thoc1, Tiam2,
Ticrr, Tifa, Tigd3, Timcc, Timeless, Timm22, Timm50, Timm9, Timp1, Timp4, Tinf2, Tipin, Tjp2, Tkt, Tktl2, Tle2, Tll1, Tlr2, Tlr6, Tmem120a, Tmem141, Tmem145, Tmem154, Tmem171, Tmem179,
Tmem181a, Tmem183a, Tmem198, Tmem200a, Tmem202, Tmem203, Tmem218, Tmem238, Tmem240, Tmem263, Tmem39b, Tmem88, Tmem97, Tmsb4x, Tmt1b, Tnfaip3, Tnfaip6, Tnfaip8l1, Tnfrsf1b, Tnfrsf23, Tnfsfm13, Tnn, Tnni2, Tom1, Tonsl,
Topbp1, Tor4a, Tpd52l1, Tpi1, Tpk1, Tpm1, Tprkb, Tra2b, Traip, Trappc3, Trappc4, Tril, Trim12c, Trim36, Trim44, Trim47, Trim59, Trim62, Trim63, Trim7, Trip13, Trmt11, Troap, Trp53rkb, Tsen15,
Tshz3, Tslp, Tspan11, Tst, Tstd3, Ttc27, Ttc39a, Ttc7, Ttf2, Ttll1, Ttll11, Tuba1b, Tuba4a, Tubb4b, Tube1, Tubgcp6, Tut4, Txn1, Txnip, Txnl4b, Txnrd1, Tyms, Tyro3, U2af2, Ubald2,
Ube2s, Ube2t, Ube3d, Ubr7, Ubtd2, Ubtf, Ubxn8, Uevld, Ufsp1, Uhrf1, Ulbp1, Ulk3, Unc13a, Ung, Upf3b, Upk1a, Upk1b, Uqcc6, Urb1, Urb2, Usp1, Usp31, Usp37, Usp54, Ust,
Utp23, Vac14, Vamp3, Vamp5, Vash2, Vasn, Vcpkmt, Vip, Vma21, Vma22, Vps37d, Vps9d1, Vsig10, Wdfy4, Wdr19, Wdr20rt, Wdr25, Wdr27, Wdr3, Wdr4, Wdr46, Wdr54, Wdr5b, Wdr6, Wdr62,
Wdr76, Wdr77, Wdr83os, Wdr90, Wdr93, Wdr95, Wee1, Wnt5a, Wrap53, Wsb1, Wt1, Xaf1, Xlr, Xrcc2, Xrcc3, Xylb, Yars2, Ybey, Ybx1, Yju2, Ywhaz, Yy2, Zan, Zbtb40, Zbtb7c,
Zc3h12a, Zc3h13, Zc3h3, Zc3h6, Zc3h8, Zcchc17, Zcrb1, Zdhhc16, Zfand1, Zfp1004, Zfp1006, Zfp101, Zfp128, Zfp174, Zfp202, Zfp268, Zfp273, Zfp345, Zfp354c, Zfp367, Zfp36l2, Zfp395, Zfp418, Zfp459, Zfp521,
Zfp580, Zfp599, Zfp607b, Zfp69, Zfp704, Zfp72, Zfp738, Zfp763, Zfp781a, Zfp820, Zfp839, Zfp870, Zfp93, Zfp931, Zfp932, Zfp94, Zfp946, Zfp947, Zfp951, Zfp955b, Zfp959, Zfp971, Zfp976, Zfpm2, Zgrf1,
Zik1, Zkscan16, Zmat1, Zmat3, Zmym1, Zmynd19, Znhit6, Zpr1, Zswim6, Zw10, Zwilch

Targets supported by RNA-Seq, RPF-Seq, qPCR (1):
Twf1

Targets supported by RPF-Seq (2144):
Nubp2, Lrwd1, Alg1, Bbs5, Xxylt1, Tmem106a, Il10rb, Ugdh, Ocrl, Sgf29, Wdr43, Mypop, Thy1, Zfp57, Stc1, Ccar1, Elk3, Ifitm2, Slx1b, Atl2, Cyp2c55, Pfdn1, Avil, Trp53rka, Slc22a17,
Bet1l, Pfn2, Mtrf1l, Gm11992, Exosc10, Cdca4, H2ac12, Pyroxd1, Helb, Nol7, Dgka, Pdzd4, Enoph1, Elac1, Wdr36, Hvcn1, Usp28, Arnt2, Srp54c, Adcy1, Fndc3a, Map3k10, Ccnt2, Rars2, Chmp7,
Il2rb, Myg1, Snrpb2, Arhgap33, Eif4b, Zfp9, Nab1, Fbxo46, Zfp146, Tirap, Cep76, Atp1b2, Asrgl1, Brd7, Ciao3, Tcim, Cyp4v3, Nufip1, Nxpe4, Gipc1, Atp5pf, Mapre1, Ntan1, Gfod1, Emp2,
2310011J03Rik, Mrpl2, Crybg1, Irx1, Cdc123, Tmem126b, H2-T13, Zfp300, Aagab, Mtmr11, Nosip, Usp12, Pofut1, Hmces, Dcn, Olfm3, Prelp, Vegfc, Ccdc40, Bambi, Chmp2b, Zcchc10, H1f10, Lmbr1l, Hdac11,
Angptl6, Zfp445, Dynll2, Ift46, Jtb, Tmem167, Cercam, Fbxl20, Ift172, Col20a1, Zfyve28, Lrrc17, Chp1, Mphosph8, Cops5, Cntnap1, Rpusd4, Foxc1, Medag, Kctd6, Csf2rb2, Eeig2, Zfp142, 3110009E18Rik, Htr2a,
Lrrc49, Myom2, H3c11, Tmem41b, Plekhm3, Ift54, Naif1, Ralb, Vti1a, Qtgal, Dus2, Cox10, Arhgef28, Dspp, Rbm4b, F3, Mtg1, Zfp784, Tmem107, Speer4a3, Dars1, Gna11, Bag5, Sap30bp, Gm38393,
Tmed1, Spsb1, Hnrnpa0, Bbln, Pcdhb10, Asf1a, Elmod2, Lin7c, Cdin1, Polr3gl, Ndufa7, Zfp59, Ints6, Samd10, Tcp1, Ppp3cc, Exosc9, Zbtb2, Sec61b, Nop14, Ell2, Ebag9, Utp4, Itpk1, Ttyh2,
Csnk1g1, Lpar6, Ebf1, Bcl9l, Tcea1, Paqr8, Emc2, Tmtc4, Tchp, Tmem126a, Exd2, Tmem41a, Nova1, Kera, Ikbke, Rab7b, Whamm, Sec13, Cpox, Slc30a9, Prickle1, Caskin2, Prkg1, Mettl9, Hivep1,
Bnip3l, Hibadh, Mylpf, Mrps33, Pik3r3, Spr, Mcts2, Ovca2, Dipk1a, Ccdc61, Eif3l, Dedd2, H60c, Apold1, Gdi1, Stx1a, Pin1, Tead2, Zfp524, Creb3l3, Cept1, Skp1, Cyp4f17, Rmnd5b, Hacd2,
Rpl27a, Ak6, Hoxa2, Atp5mj, Parp8, Drc8, Ing4, Shc2, Amn1, Bcdin3d, Ctu1, Bola2, Ccdc12, Mocs1, Nipsnap2, Gata3, Prpf40b, Mtch2, Npl, Spg11, Gdf9, Lyrm2, Hemk1, Ric8b, Zbtb3,
Prkrip1, Ftsj1, Naa20, Ppp2r2a, Zc3h15, Cox20, Dnai4, Ifi205, Hebp2, Rpl8, Scrn3, Masp1, Clhc1, Unc5a, Gfus, Slc9a1, Zfr2, Ndufa10, Ctsk, Usp6nl, Nptn, Fmc1, Pde5a, Aim2, Nrn1,
Mtarc2, Rsl24d1, Abt1, Cdh5, 6430548M08Rik, Zfp558, Mrps28, Mrgpre, Prdx6b, Mepce, Ndufaf5, Rgl2, Gnaz, Scly, Mier1, Prpf38a, Ccdc88b, Nudc, Cnnm4, Zfp647, Ufc1, Ing2, Msrb1, Eef1g, Ubc,
Ccar2, Tbc1d22b, Adrb2, Snapc1, Uck1, Pcdhb9, Tomm40l, Atp6v0a4, Zcwpw1, Vta1, Stk4, Slc2a13, Atp1a3, Pdhx, Itpr3, Ilrun, Snrnp27, Tnfaip2, Limd2, Slc7a11, Pex1, Rgcc, Rbbp7, Psma7, Ggps1,
Hr, Naa38, Zfp90, Arl6ip4, Sbds, Epn2, Ankrd13a, Macroh2a2, Rrp8, Tg, Psmd13, Hc, Mrpl12, Man1b1, Zfp975, Esf1, Ermard, Cntrob, Arl4d, Slc25a15, Borcs6, Cxxc5, Mrto4, Mcmbp, Rtf1,
Klhl30, Mfap5, Pdgfc, Wars2, Gid4, Vps26c, Tmem222, Gpatch11, Zfp791, Snrpd3, Bbs2, Fbxl4, Itgb3bp, Saal1, Ginm1, Rnaseh1, Ndufa1, Pabpc4l, Timm44, Smim13, Cbx2, Tmem158, Slc35e2, Tubb2b, Bbs1,
Armcx3, Tufm, Ddx41, Pex16, Msantd4, Capn10, Lama3, Zfp948, Aprt, Zfp729b, Cinp, Xndc1, Dock6, Ccdc174, Stn1, Zfp322a, Dennd3, Atp10a, Smarcd2, Dffa, Rpl37a, Lrrc45, Tubb6, Frem1, Map3k3,
Ppox, Znhit3, Polr2e, Zfp503, Btd, Dnajc7, Rsl1d1, Cep78, Tmem117, Smim26, Zfp787, Pip4k2b, Ccnl1, Six5, Polg2, Cab39l, Arhgap18, Aldh4a1, Phactr2, Zfp985, Zfp175, Cyrib, Dnal4, Pdcl3, Klhdc1,
Rexo1, Rnase2a, Timmdc1, Det1, Otud1, Ciao2b, Pnrc2, Gdpgp1, Thumpd2, Smdt1, Cbx8, Eed, Usp2, Zng1, Rprd1a, Tgfbi, Tnfsf12, Supt6, Thoc7, Cacng7, Rnf181, Srgap1, Zfp324, Dapk1, Ube2e1,
Tmed10, 2310057M21Rik, Fbxw4, Erich1, Slc43a3, Cmtm3, Tor1b, Anapc4, Zcchc7, Adamtsl5, Btbd1, Rgs12, Ppp1r9b, H1f4, Traf3ip2, Basp1, Sgsm2, Tmem185a, Ccdc177, Zfp30, Rimklb, Phf13, Mrpl20, Slc38a9, Pde1b,
Med19, Frrs1, Cdadc1, Endod1, Sbk1, Tsga10, Lmo4, Lxn, Ccdc91, Dalrd3, Fndc4, Tmem138, Rnf2, Rom1, Fahd2a, Zfp358, Thop1, Zfp760, Slc7a6os, Impa2, Jph1, Acsf3, Adsl, Clcn2, Slc25a43,
5730480H06Rik, Gga3, Tma16, Bhlhe22, Chac2, Ankrd13d, Zc3h7a, Primpol, Setd4, Noazfp, Rasgrp3, Pou2af3, Rps14, Soat2, Plk3, Mettl25b, Eif2s3x, Nkap, Rassf1, Rufy2, Igf2bp1, Ptp4a2, Ltbp4, Lrrc46, Hmgxb3,
Rpl26, Foxo6, Lrrc20, Zfp335, Cdc14a, Phkg2, Atrip, Ctnnal1, Kctd3, Cep170b, Bphl, Nedd8, Isg15, Fcgr4, Lzts2, Plscr4, Mrpl52, Nkrf, Elk4, Scara3, Sord, Mief2, Tcea2, Med24, Tsn,
Tbc1d8, Lap3, Nbeal2, Ctnnbl1, Grpel1, Dyrk1b, Klhdc2, Chmp2a, Cdkn2aip, Zfp260, Gpatch2l, Armcx5, Cdc14b, Arpin, Ppp1r37, Sptssa, Zfp764, Sf1, Emb, Ubl3, Zfp248, Izumo4, Psmd14, Mrpl30, Imp4,
Ifi202b, Neurl2, Impdh2, Dtd1, Nucb2, Vdr, Abhd10, Klk8, Cda, Bcan, Ufm1, Mccc2, 1110059G10Rik, Oxsm, Arl14epl, Psmb2, H2bc3, Trpt1, Rps11, Amn, Ndufb3, Proser3, H2-T22, Hdgfl2, Nedd1,
Zc3h4, Brwd3, Ccnj, Atp6v0d2, Rbm22, Dennd2d, Med21, Ing1, Polk, Ccm2, Ankrd39, Fuca1, Hcn3, Nudcd2, Prr36, Myl6, Thap12, Smtn, Nup214, Calcrl, Cog5, Slc4a11, Txndc17, Eif4a3, Pabir2,
Hgsnat, Spon2, Ublcp1, Rplp1, Tmem231, Sardh, Efhc1, Trabd2b, Spin1, Srrd, Poglut2, Cdk5r1, Sac3d1, Ubp1, Ccni, Fgfrl1, Flywch1, Smug1, Rnf7, Stip1, Prkag2, Fbxo36, Pfdn5, Churc1, Psmc1,
Zfp873, Cfap298, Commd4, Slc12a7, Med26, Pcdh20, Ppm1d, Me3, Mertk, Eipr1, Uqcr10, Socs7, Gphr, Rida, Ada, Phlda1, Slc39a6, Ppm1h, Dctn6, Ghdc, Sumo3, Trpm4, Zfp414, Ubox5, Zfp110,
Slc22a21, Nmrk1, Klc4, Sdhaf1, Dnajc30, Clk4, Trim27, Klhl25, Rpl7a, Osgepl1, Gnpda1, Ahsa1, Smim15, Tmem198b, Stimate, H2bc22, Mthfsl, Sema4g, Arhgap27, Wnt11, Gtpbp4, Zcchc9, Acox3, Ncan, Fam117a,
Slc6a15, Usp32, Prpf39, S100g, Zfyve16, Zswim1, Cstb, Ptpn13, Lyn, Uvssa, Rapgefl1, Papss2, Rps15, Zup1, Dus3l, Rab11fip2, Gtf2b, Pard6g, Mrpl42, Ldlrad4, Sesn1, Pex11g, Itm2a, Cldnd2, Grb14,
Chchd6, Dhrs11, Copz2, Ssr4, Alg14, Mrgbp, Tnfrsf21, Timm8b, Enox1, Gpr107, Cdk5, Ift70a1, Tmub1, Icmt, Exoc6, Akap17b, Stim1, Npm1, Smim11, Mplkip, Scaf8, Wdr83, Ids, Vcf1, Utp14a,
Eno1, Bpnt1, Hmga1b, Mthfd2l, Prkag1, Sco1, Dclre1c, Chchd5, Pdia6, Zkscan14, Smarca1, Cog2, Abtb1, Tmem94, Galnt17, Prl2c2, Get4, Zfp28, Foxn2, Gtf2f1, Gm10778, Fam174c, Col28a1, Acot10, Bcar3,
Ces4a, Eif3m, Fbxl14, Tns4, Psmd5, Ap5m1, Dpcd, Dpep1, Hsd17b4, Thumpd3, Daglb, Snupn, Ucp2, Il1rl2, Brox, Pald1, Alg8, Gtf2f2, Ifit2, Card6, Gm5617, Hars2, Galns, Tlr3, Spata6,
Slc22a5, Lgals7, Pced1b, Zranb2, Phactr4, Kctd2, Nek9, Pgap6, Slc25a27, Ldlrap1, Spopl, Npas3, Calm2, Cacna1a, Nbn, Galnt11, Sco2, Agk, Lsm1, Krt80, Tstd2, Purg, Mocos, Slc12a5, Prkab1,
Letm2, Plxnb1, Tmem121, Mmachc, Ripk2, Itgb2, Ift52, Npas2, Plcb3, Utp18, Pold2, Cbr4, Cpsf7, Adamts10, Polr2m, Siah2, Rfxap, Fes, Zdhhc18, Pheta1, Tmc6, Ddx6, Tbca, Prkra, Copz1,
Plekhg2, Bcl7b, Phlpp2, Bbip1, Rtca, Tbc1d15, Rnf8, Dlgap2, Nob1, Pdlim1, Pcdhb19, Usp21, Shkbp1, Pxmp4, Ptges, Fam149a, Ccdc8, Bid, Dennd1a, Ccdc59, Mtcl3, Rarg, Ofd1, Pcdha10, Snapc5,
Suclg2, Strada, Serpine2, Tiparp, Ttc21b, Gle1, Tmem44, Rplp2, Prelid3a, Itga11, Fstl3, Mtrf1, Cc2d1b, Sppl3, Lvrn, Ncoa4, Zc3h10, Zmym3, Ly96, Zfp82, Kras, Espnl, Rbm48, Ttyh1, Zfp942,
Cntf, Alg12, Nol4, Gsr, Mrps35, Utp3, Piwil2, Pus7l, Pan3, Mettl5, Trim24, Setd6, Foxo4, Rbm12b2, Gem, Nxpe3, Zfp595, Ace, Yaf2, Ubtd1, Galnt9, Pex11a, C2cd2, Phf7, Zfp39,
D1Pas1, Xrcc4, Oma1, Mrpl16, Eefsec, Glb1, Card19, Narf, Ccdc51, Fermt2, Mrps26, Pawr, Pnpla6, Ints6l, Entpd5, Gclm, Zpbp, Lrpap1, Rpl13, S100a10, Cideb, Pebp1, Isoc2a, Pip4p1, Twsg1,
Ess2, Stk11ip, Srek1ip1, Zfp455, Strip1, Nsfl1c, Ercc3, Mmp10, Rps6kb2, Nup54, Rufy1, Arih2, Smpd4, Shld2, Pofut3, Them4, Cirsr, Fjx1, Zkscan8, Rps9, Opn3, Zfp61, Prps1l3, Fam193b, 1700056E22Rik,
Zswim3, Taf1b, Thoc3, Trmo, B9d2, Palld, Chm, Casp9, Samd1, Glo1, Dpf3, Nrde2, Dimt1, Siah1a, Ms4a4d, Gmeb2, Kri1, Zkscan7, Zbtb8a, H2-DMa, Unc5b, Zfp442, Uchl3, Surf2, Zfp534,
Lcat, Cox8a, Taf12, Pxdc1, Cmtm6, Zc3hav1l, Tmt1a, Avpi1, Plcg1, B9d1, Ap4s1, Tspan33, Cdyl2, Spn, Exosc1, Nmd3, Polr1f, Purb, Meaf6, Slc4a3, Edc4, Rpe, Bcl9, H2ac22, Rab4a,
Hook2, Slc35a3, Krt13, Slc46a1, Eif1ad, Pcdhb20, Cdh17, Spry2, Atg4b, Rnf40, Tha1, Mettl1, C3, Msl1, Lysmd2, Ptbp2, Txndc12, Dcp1b, E2f6, Myo1e, Rhod, Dnajc17, Eif2s2, Fbxl17, Atp9b,
Gab2, Pars2, Polr1c, Ubac2, Plagl1, Srsf6, Dtx2, Serbp1, Ubxn2b, Ulk4, Mrps18c, Tle4, Rp9, Fign, Elk1, Nt5c3, Abca8b, Tfb2m, Med29, Rnf169, Aldh3b1, Vrk3, Ipo7, Actbl2, H1f0,
Slc66a3, Cdk11b, Ssbp4, Chchd3, Fscn1, Mindy4, Fam117b, Blmh, Mcph1, Timm10, Zfp943, Zfp954, Atad1, Tle6, Napb, Ift57, Katnb1, Zfp438, Zfp949, Smyd3, Rab5if, Trim28, Med22, Zfp689, Mcidas,
Kat7, Hdac10, Sf3a2, Timm17a, Dkk2, Ipmk, Nhej1, Edrf1, Urm1, Gm773, Akr1c13, Ciao2a, Slc25a51, H2-DMb1, Smim3, Hspb2, Cela1, Pfkp, Rassf2, Zdhhc4, Foxl1, Rangrf, Tyk2, Mipep, Nova2,
Pak4, Nmur1, Rpl32, Ccdc137, Sirt7, Wdr5, Zfp119a, Ric1, Zfp865, Ralgapa2, Ilkap, Ncoa7, Coq10a, Zfp236, Rnf166, Csnk1g3, B3glct, Krt77, Osbpl3, Lrrc28, Ece1, Csgalnact2, Ces1a, Sepsecs, Mthfd2,
Map2k2, Terf2, Gorasp1, Chmp6, Pigl, Hexim2, Fam204a, Ddx49, Nr2f6, Sertad1, Acsl5, Nprl2, Cebpb, Ogg1, Smc6, Nenf, Dyrk3, Ggn, Add3, Mrpl19, Kif13a, Prdx4, 2810021J22Rik, Vstm5, BC005624,
Phb2, Ddx23, Rab2b, Eif3h, Nckipsd, Usp20, Armc6, Cep85l, Napg, Ndufaf3, Dyrk4, Anks3, Adra1d, Klf13, Mtmr14, Zfp472, Nrgn, Trmt10c, C1ra, Mcts1, Wdr31, Paqr4, Smg8, Srr, Tmem38b,
Prr13, Alkbh1, Rab27a, Actr6, Kank3, Sprtn, Pias3, Miso1, Ndufb9, Cpne2, Ccdc43, Ccdc82, Sgsh, Ccdc117, Ccdc150, Rbm45, Ifih1, S1pr3, Ywhah, Prdx1, Cdc42ep5, Tomm22, Psmb10, Acot9, Stk17b,
Atxn7, Fiz1, Jun, Klf10, Eif1, Stx18, Zfp955a, Neurl1a, Psmc3ip, Osgep, Timm21, Pcdhb21, Trmt1l, Fst, Tatdn1, Mrm3, Oxld1, Sf3b6, Igtp, Tubgcp3, Adk, Caml, Stambp, Zswim7, Arl6ip6,
Hax1, Ten1, Mgam, Nalcn, Pcdhb5, Smc5, Fam76b, Tmem45a, Snrpc, Casp1, Supt20, Fbxo38, Trim8, Mfsd4b3-ps, Fam219a, Tent4a, Ern1, Dennd4a, Mxd1, Eif5a2, Kptn, Veph1, Josd1, Adhfe1, Dact3,
Glrx2, S100a4, Carhsp1, Cdh6, Wrnip1, Dstn, Oscp1, Srsf4, Hpf1, Sh3yl1, Rilpl1, Trip10, Pigh, Zbtb21, Atp5pd, Zfp513, Actr5, Diaph1, Faap20, Rpa3, Homer1, Slc44a2, Phf20l1, Lyrm4, B3gnt9,
Ino80c, Fastkd2, Rpl37, Psmd9, Hspa13, Lrrc8b, Irgc, Idua, Kifc3, Fbxl16, Trmt10a, Rps20, Arf6, Mcur1, Prss36, Cdk18, Gmpr2, Zc3h12b, Cln5, Smcr8, S100a6, Rab8a, Fbxo17, Dipk2a, Cnih2,
Gtf2h2, Azi2, Fadd, Harbi1, Rbm39, Sema4b, Dock5, Smco3, Tbpl1, Taf13, Cradd, Map2k5, Niban3, Cuedc1, Arrdc3, Psmc4, Ppp2r1b, Cyb561d1, Tmco6, Otud3, Opa3, Arhgdib, Nexn, Gjb5, Pcsk4,
Tmem42, Bkgd, Dlgap4, Gnl1, Mocs3, Csnk1g2, Mfsd11, Parp14, Zfp263, Zhx1, Pter, 2410002F23Rik, Crip2, Mettl13, Ropn1l, Nprl3, Exd1, Plekhf1, Zscan12, Mcub, Faap24, Trim68, Nt5c, Cdc42bpg, Zfp46,
Nr2c2ap, Acyp2, Dffb, Atp6v1g1, Pfdn6, Zfp846, Ppt1, Bax, Zfp974, Rps6kc1, Wdr89, E2f4, Nkiras1, Ttll12, Fam216a, Zdhhc24, Fbln1, Tmem140, Thumpd1, M6pr, Mrnip, Kdelr2, Zfp772, U2af1l4, Sem1,
Irx5, Rab40c, Chst3, Nat8, Cenpv, Abraxas2, Rab31, Prdm10, Rnf135, Cibar1, Mgst2, Hykk, Rgsl1, Smyd2, Acbd6, Tsen2, 4833420G17Rik, Brix1, Cyp2d22, Ggta1, Zfp759, Pomt1, Rnf5, Ybx3, Map3k8,
Adi1, Mrpl45, Tubb3, Sh2d4a, Ifitm3, Hscb, Lypla1, Palm, Rhbdd2, Pptc7, Lrp2, Smu1, Megf9, Ralgds, Nudt19, Zfta, Zfp764l1, Abhd16a, Ctps1, Dlg2, Gatb, Lpl, Sertad3, Cct4, Mterf3,
Pecr, Prpsap1, Ifi204, Pex6, Vps33b, Vav2, Mif, Zfp109, Six4, Mydgf, Adamts16, Tspan14, Rpl6, Dctn5, Cnpy2, Zfp655, Cd302, Ostc, Glrx3, Tra2a, Coil, Snx15, Cnep1r1, Ntaq1, Aldh1l2,
Mrps11, Fdx2, Zfp688, Ss18l2, Fbxo34, Cep44, Col4a3, Sik2, Slc9a5, Ankrd37, Pomk, Lsm14b, Mark1, Rab29, Slc35b4, Tmem161a, Ykt6, Wasf3, Btg1, Pstpip1, Gabbr1, Acads, Txnl1, Zfas1, Kdm4d,
Slc41a2, Zfp65, Cep72, Mmut, Stradb, Vkorc1, Zfp692, Tubgcp5, Frs2, Ap5z1, Wdr75, Tmem37, Mapre3, Zfp551, Nelfcd, Mysm1, Coq2, 2310009B15Rik, Mpdu1, Limk1, Apobec3, Dusp12, Drc2, Pafah1b2, Nme4,
Gm19345, Rchy1, Cramp1, Jmjd7, Mrps25, Krabd3, Eml5, Ninj1, Dcps, Krr1, Pwp1, Spindoc, Gpatch3, Sp100, Ier3ip1, Ythdf2, Slc41a3, Nacc1, Nab2, Pygo1, Armc10, Hsp90ab1, Plaat3, Rras2, Polr3d,
Mrps22, Dcaf13, Ccp110, Ccdc85c, Cript, Cdk9, Slc18b1, Timm17b, Sergef, Cd80, Ints3, Thyn1, Fbf1, Xntrpc, Atp5mc3, Lpcat4, Zfp619, Ccdc126, Srf, Ahdc1, Vdac3, Alkbh7, Zfp944, Mcat, Capn5,
Sec16b, Cep70, B3galnt1, Rassf7, Akirin2, Chchd4, Sfrp2, Trim37, Tesk1, Zbtb26, Was, Mppe1, Banp, Ttc41, Commd9, Uqcc3, Utp15, Snf8, Polm, Plppr3, Eif4ebp2, Samd9l, Dnajc24, Mtus1, Ttll5,
Slc35b3, Ssbp2, Pin1rt1, Clk1, Mfsd12, Stbd1, Pdcd6, Tuba3b, Zfyve1, Sfxn1, Pcdhb3, Uba5, Zfp597, Nsmf, Erp29, Pex10, Rnf146, Adss2, Atpaf2, Snrpa, St6galnac6, Ptgr2, Cry2, Cebpg, Hemk2,
Hdgf, Trim13, Polb, Ggh, Pyurf, Cfl1, Pus3, Grk5, Pik3ip1, Gmeb1, Arhgef19, Fancg, Zfp37, Fmn2, Rab30, Spacdr, Pcdhb14, Vtn, Vps45, Brf2, Pepd, Lbhd1, Pot1b, Lipt1, Map3k1,
Rps26, Sft2d2, B4galt6, Sp4, Abhd5, Rbm15b, Angpt4, Hic2, Psme3ip1, Abitram, Pik3r2, Pycr1, Ccdc57, Psmb3, Smg9, Fastkd1, Mettl4, Myo19, Pdcd2l, Thap4, Lsg1, Slc26a2, E030030I06Rik, Casp6, Zftraf1,
Med10, Tmub2, Pdlim7, Adamdec1, Sfxn4, Chordc1, Zfp810, Tapbpl, Ttc8, Gpr85, Rfng, Rnd2, Abcb7, Pappa, Rhebl1, Col22a1, Tvp23b, Ube2d1, Zbtb33, Sh3bp1, Lyrm9, Parg, Tuft1, Fpgt, Zfp937,
Garem1, Commd5, Tbc1d2, Rpl39l, Immp1l, Traf6, Grhpr, Hs1bp3, Cables2, Uros, Tbcel, Fam8a1, R3hcc1, Mcee, Neu3, Fam217b, Kdm1b, Slc22a4, Magoh, Zfp668, Lemd3, Snx3, Calhm5, Psph, Eif1b,
Kbtbd7, Myo7a, Zfp956, Zkscan5, Capn7, Thap3, Spag7, Apba2, Sar1a, Fam135b, Naip5, Ctso, Gpr155, Ccdc167, Cap1, Sytl3, Socs4, Ndufb11, Alpk1, Saa3, Dhrs7b, Pgpep1, Bend6, Morn1, Uqcc4,
Tomm20, Upf1, Tbcb, Ccser2, Bub3, Mbd1, Dennd1b, Sec22a, Adat1, Rpp14, Dynll1, Edn1, Pigw, Insl6, Gm14322, Rpl22, Tdo2, Rpl28, Zfyve19, Rho, Phospho2, Hif1an, Prl2c3, Aarsd1, Drg2,
Psmg3, Rftn2, Apbb1ip, Dclre1a, Decr1, Supt5, Glyr1, Zfp775, C2cd2l, Ppp2r5e, Eif2a, Abcf2, Trim46, Nudt2, Abhd17c, Ptcd2, Jrkl, Prelid1, Tgds, Rfc2, Clcn1, Cdpf1, Wdtc1, Naa25, Phospho1,
Mucl3, Syf2, Tars3, Mtnap1, Mrpl50, Dcaf4, Arrdc4, Spring1, Trap1, Ints11, Zfp579, Slc25a26, Tamalin, Mnat1, Aida, AI837181, Mthfr, Nlk, Invs, Glis3, Osbpl8, Phf20, Tmem170, Plagl2, Mrpl35,
Rmp24, Lama5, Trmt10b, Desi2, Rlig1, Rps3, Fam98c, Cwf19l1, Alg6, Ubac1, Plin3, Emx2, Ankrd16, Fbxo22, Gpkow, Tmem60, Garnl3, Stoml2, Prkcg, Rps6ka2, Pdia5, Pycr2, Orc3, Cops6, Klhl33,
Coq4, Dcun1d5, Spice1, Gbp2, Pigf, Alms1, Lzic, Efna5, Tmed3, Ppcs, Man1c1, Twf2, Maco1, Zbtb9, Cfap100, Sars2, Hint3, Hyal2, Srd5a3, Rbak, Plekhn1, Sdhb, Intu, Nol12, Dnajc22,
Edc3, Zmat2, Fzd5, Tubb5, Ap3s2, Eno2, Crabp1, Ndufa11, Zfp317, Mettl17, Katna1, Csk, Praf2, Slc5a8, Tbc1d2b, Zfp62, Rhbdf1, Rgs4, Ccdc157, Prtg, Nhsl1, Pot1a, Pxk, Ercc8, Psmg4,
Mtg2, Snrpe, Stk38l, Serpina3n, Plekhg4, Ipo9, Deptor, Bcas2, Slc35a5, Psmg2, Pip4k2a, Zfp770, Sik3, Srxn1, Iglon5, Zfp11, Klhdc4, Mix23, Sh3bgrl3, Ppp1r16a, Haus2, Ccdc162, Acvrl1, St6galnac4, Rrm2b,
Gcfc2, Myl12b, Ppp1r14b, Dipk1b, Them6, Rabif, Polr3h, Tgfb1, Pgap3, Mtap, Map3k14, Chml, Xtbd1, Myo6, Nme2, Sat1, Cbx3, Smpd3, Rap1b, Zfp81, Dnajc27, Manba, Fibin, Irgm1, Il2rg,
Fbh1, Ankrd49, Spaca6, Tgfbrap1, Wdfy2, Rplp0, 4933427D14Rik, AI597479, Afg1l, B3gnt4, Sart1, Grsf1, Tti2, Vbp1, Actn4, Fzd8, Irak1bp1, Lrrc1, Psme3, Mras, Afmid, Pdgfrl, Acad10, Ttc9c, Nphp4,
Paxbp1, Sh3rf3, Tm2d1, Rwdd4a, Mfsd8, Plaa, Dpp9, Fcf1, Slc25a33, Gstm2, Lrfn3, Dcxr, Rpl36al, Zfp984, Lta4h, Mrpl54, Cyp46a1, Zfp963, Akr7a5, Cdh24, Zfp748, Slc52a2, Foxd2, Tm9sf5, Cdk10,
Slc2a8, Anxa11, Tmem17, Arl10, Birc3, Cd1d1, Zfp867, Hps6, Mllt3, Cct5, Crlf2, Eeig1, Slc16a9, Havcr2, Zfp933, Mri1, Itpr1, Ankrd66, Atg16l2, Crbn, Mtm1, Zfp938, Get1, Gspt2, Alg11,
Gmcl1, Sp110, Rsl1, Plpp1, Fgfbp3, Gstm4, Uba7, Szt2, Zscan20, Ddx17, Synj2bp, Spryd4, Fignl2, Hspa12b, Mob3c, Efna3, Suclg1, Net1, Zfp605, Usp3, Cfap300, Hectd3, Zfp606, Rapgef2, Phykpl,
Naip2, Uchl4, Zfp58, Kctd11, Zfp607a, Tut1, Rwdd1, Bysl, Tmem176a, Ankrd27, Hspbap1, Clk2, F11r, Rabep2, Thsd4, Cep41, Kyat3, Apip, Cmc2, Tmem129, Ccdc124, Supt4a, Irf2bp2, Mrps5, C1s2,
Mfge8, Irf3, AW146154, Rnf126, Secisbp2, Qpctl, Ppif, Orai3, Tsc22d3, Sh3gl3, Itpkb, Dhx40, Snx21, Hspa8, Psmd6, Plp2, Rps5, Eif3f, Abcf1, Zbp1, Akr1b1, Mob4, Msl3, Map3k13, Farsa,
Znrf2, Marchf9, Xrcc1, Mettl2, Aars2, Tada2b, Nek8, Wwox, Lrrc75a, Mlst8, Fam13c, Riox2, Pelo, Cyb5r4, Sap30l, Coq3, Dync2i2, Serac1, Rras, Trnau1ap, Nherf1, Sdhaf2, Ptrh1, Cnn1, Dok1,
Rft1, Trnt1, Nfkbil1, Sgsm3, Slc35f5, Aldh7a1, Cdc37, Crcp, Rad51d, Bnip1, Cactin, Bud13, Tsg101, Fis1, Dusp19, Mrps9, Rbks, Itga9, Rpl4

microRNA: mmu-miR-1a-3p
